GO term: phosphatidylinositol 3-kinase complex
Species: Rattus norvegicus
Database: Gene Ontology annotations
Description: A protein complex capable of phosphatidylinositol 3-kinase activity and containing subunits of any phosphatidylinositol 3-kinase (PI3K) enzyme. These complexes are divided in three classes (called I, II and III) that differ for their presence across taxonomic groups and for the type of their constituents. Catalytic subunits of phosphatidylinositol 3-kinase enzymes are present in all 3 classes; regulatory subunits of phosphatidylinositol 3-kinase enzymes are present in classes I and III; adaptor proteins have been observed in class II complexes and may be present in other classes too.
Identifier: GO:0005942
Synonyms: 1-phosphatidylinositol 3-kinase complex; phosphoinositide 3-kinase complex; PI3K complex
Parent terms: is a transferase complex, transferring phosphorus-containing groups; is a membrane protein complex; part of extrinsic component of membrane
Child terms with annotated genes: phosphatidylinositol 3-kinase complex, class III (12); phosphatidylinositol 3-kinase complex, class I (9)
Aspect: cellular component
Evidence codes: IBA biological aspect of ancestor; IDA direct assay; IEA electronic annotation; ISO sequence orthology; TAS traceable author statement

Genes annotated directly (8):
- Pik3ca (phosphatidylinositol-4,5-bisphosphate 3-kinase, catalytic subunit alpha): part of, IDA PMID:12882977; IEA; ISO
- Pik3cb (phosphatidylinositol-4,5-bisphosphate 3-kinase, catalytic subunit beta): part of, IDA PMID:12882977; IBA
- Pik3cd (phosphatidylinositol-4,5-bisphosphate 3-kinase, catalytic subunit delta): part of, IBA
- Pik3cg (phosphatidylinositol-4,5-bisphosphate 3-kinase, catalytic subunit gamma): part of, IDA PMID:12882977
- Pik3r1 (phosphoinositide-3-kinase regulatory subunit 1): part of, IDA PMID:12882977; IDA PMID:20236230; TAS PMID:8621382
- Pik3r3 (phosphoinositide-3-kinase regulatory subunit 3): part of, ISO
- Pik3r5 (phosphoinositide-3-kinase, regulatory subunit 5): part of, IDA PMID:12882977; IBA
- Pik3r6 (phosphoinositide-3-kinase, regulatory subunit 6): part of, IBA

Further genes annotated to more specific terms (13):
- Atg13 (autophagy related 13)
- Atg14 (autophagy related 14)
- Becn1 (beclin 1)
- Becn2 (beclin 2)
- LOC100363472 (nuclear receptor-binding factor 2-like)
- Nrbf2 (nuclear receptor binding factor 2)
- Nrbf2l1 (nuclear receptor binding factor 2 like 1)
- Pik3c3 (phosphatidylinositol 3-kinase, catalytic subunit type 3)
- Pik3r2 (phosphoinositide-3-kinase regulatory subunit 2)
- Pik3r4 (phosphoinositide-3-kinase, regulatory subunit 4)
- Rb1cc1 (RB1-inducible coiled-coil 1)
- Ulk1 (unc-51 like autophagy activating kinase 1)
- Uvrag (UV radiation resistance associated)
